Organism: Candida albicans SC5314
Source: Gene Ontology annotations
Aspect: molecular function
Evidence codes: IBA biological aspect of ancestor

Genes annotated directly (1):
- ADE8: enables, IBA

GO term: phosphoribosylglycinamide formyltransferase activity
Catalysis of the reaction: 10-formyltetrahydrofolate + N1-(5-phospho-D-ribosyl)glycinamide = tetrahydrofolate + N2-formyl-N1-(5-phospho-D-ribosyl)glycinamide.
Identifier: GO:0004644
Parent terms: is a hydroxymethyl-, formyl- and related transferase activity
